Organism: Homo sapiens
Source: Enrichr library Virus-Host PPI P-HIPSTer 2020
Set type: human proteins that interact, or are predicted to interact, with a virus or viral protein
Resource: http://phipster.org/

Genes (12):
APP, ARHGEF4, BAG3, CTNNB1, EGFR, EP300, GRB2, HSPA4, SRC, STAT1, STAT3, VARS1

Gene set: Human coronavirus OC43 envelope protein
